PD135389
Homo sapiens, Probes & Drugs

Targets (4):
- JAK3 (Janus kinase 3): covalent; biochemical pActivity 7.48; cellular pActivity 7.29
- JAK2 (Janus kinase 2): covalent; biochemical pActivity 6.95
- JAK1 (Janus kinase 1): covalent; biochemical pActivity 7.72
- TYK2 (tyrosine kinase 2): covalent; biochemical pActivity 7.11
